Organism: Mus musculus
Source: Mouse Genome Informatics, Mammalian Phenotype annotations of single-gene genotypes

Genes whose perturbation gives this phenotype (28):
- Axin2 (axin 2): Axin2<canp>/Axin2<canp> PMID:21555575
- Celsr1 (cadherin, EGF LAG seven-pass G-type receptor 1): Celsr1<Crsh>/Celsr1<Crsh> PMID:25128525
- Cfl1 (cofilin 1, non-muscle): Cfl1<tm1.2Wit>/Cfl1<tm1.2Wit> PMID:15649475
- Chmp5 (charged multivesicular body protein 5): Chmp5<tm1Gho>/Chmp5<tm1Gho> PMID:16567502
- Chrd (chordin): Chrd<tm1Emdr>/Chrd<tm1Emdr> PMID:12810603
- Disp1 (dispatched RND transporter family member 1): Disp1<tm1Pab>/Disp1<tm1Pab> PMID:12372301
- Epb41l5 (erythrocyte membrane protein band 4.1 like 5): Epb41l5<Gt(AE0088)Wtsi>/Epb41l5<lulu> PMID:17507402; Epb41l5<lulu>/Epb41l5<lulu> PMID:17507402; Epb41l5<tm1Sia>/Epb41l5<tm1Sia> PMID:18794329
- Fgfr1 (fibroblast growth factor receptor 1): Fgfr1<tm1Jrt>/Fgfr1<tm1Jrt> PMID:8001822
- Foxh1 (forkhead box H1): Foxh1<tm1Jlw>/Foxh1<tm1Jlw> PMID:11358869
- Furin (furin, paired basic amino acid cleaving enzyme): Furin<tm1Ajmr>/Furin<tm1Ajmr> PMID:9811571
- Gnb1 (guanine nucleotide binding protein (G protein), beta 1): Gnb1<Gt(prvSStrap)4B8Yiw>/Gnb1<Gt(prvSStrap)4B8Yiw> PMID:20186915
- Hira (histone cell cycle regulator): Hira<tm1Pjs>/Hira<tm1Pjs> PMID:11884616
- Jarid2 (jumonji and AT-rich interaction domain containing 2): Jarid2<jumonji>/Jarid2<jumonji> PMID:10446263
- Ldb1 (LIM domain binding 1): Ldb1<tm1Lmgd>/Ldb1<tm1Lmgd> PMID:12490556
- Nog (noggin): Nog<tm1Amc>/Nog<tm1Amc> PMID:16712836
- Pnpla6 (patatin-like phospholipase domain containing 6): Pnpla6<tm1Mos>/Pnpla6<tm1Mos> PMID:14749382
- Poglut1 (protein O-glucosyltransferase 1): Poglut1<wsnp>/Poglut1<wsnp> PMID:9636176; Poglut1<Gt(IST10323G11)Tigm>/Poglut1<Gt(IST10323G11)Tigm> PMID:21490058
- Ptch1 (patched 1): Ptch1<wig>/Ptch1<wig> PMID:21305688
- Qki (quaking, KH domain containing RNA binding): Qki<qk-k2>/Qki<qk-k2> PMID:3410318
- Rf (rib fusion): Rf/Rf
- Smo (smoothened, frizzled class receptor): Smo<tm1.1Pab>/Smo<tm1.1Pab> PMID:12372301
- Ssbp3 (single-stranded DNA binding protein 3): Ssbp3<Tg(SOD1)1Hssk>/Ssbp3<Tg(SOD1)1Hssk> PMID:15857913
- Tcof1 (treacle ribosome biogenesis factor 1): Tcof1<tm1Mjd>/Tcof1<+> PMID:16938878
- Vangl2 (VANGL planar cell polarity 2): Vangl2<Lp>/Vangl2<Lp> PMID:9545534
- Zeb2 (zinc finger E-box binding homeobox 2): Zeb2<tm1.2Yhi>/Zeb2<tm1.2Yhi> PMID:12522767; Zeb2<tm1.2Yhi>/Zeb2<tm1.2Yhi> PMID:16598713
- Zfp949 (zinc finger protein 949): Zfp949<tm1Htno>/Zfp949<tm1Htno> PMID:27196371
- Zic2 (zinc finger protein of the cerebellum 2): Zic2<tm1Jaru>/Zic2<tm1Jaru> PMID:10677508
- Zic3 (zinc finger protein of the cerebellum 3): Zic3<tm1Bca>/Zic3<tm1Bca> PMID:16397896; Zic3<tm1Bca>/Y PMID:16397896

Phenotype: abnormal neural plate morphology
any structural anomaly of the flat, thickened layer of ectodermal cells in the neuroectodermal area of the embryo's dorsal surface that develops into the neural tube and neural crest
Identifier: MP:0005657
Parent terms: is a abnormal embryonic tissue morphology; is a abnormal nervous system development
